GTEx eQTL 2025
Organism: Homo sapiens
Source: Harmonizome
Significance values for all gene-SNP pairs testing likelihood that SNP affects gene expression

ENPP4 (chr6_46151932_T_C_b38; SNP on Chromosome 6 (Genotype Tissue Expression, rs9472707))
SRP19 (chr5_112887904_A_C_b38; SNP on Chromosome 5 (Genotype Tissue Expression, rs712664))
ADGRF4 (chr6_47690891_G_T_b38; SNP on Chromosome 6 (Genotype Tissue Expression, rs13194549))
YY1AP1 (chr1_155688550_T_C_b38; SNP on Chromosome 1 (Genotype Tissue Expression, rs678157))
LRPAP1 (chr4_3508787_T_C_b38; SNP on Chromosome 4 (Genotype Tissue Expression, rs3184))
BTN3A2 (chr6_26354552_A_C_b38; SNP on Chromosome 6 (Genotype Tissue Expression, rs9379851))
ZNF555 (chr19_2864520_C_T_b38; SNP on Chromosome 19 (Genotype Tissue Expression, rs4807350))
BAAT (chr9_101385202_C_G_b38; SNP on Chromosome 9 (Genotype Tissue Expression, rs1226150))
ALKBH3 (chr11_43918372_C_G_b38; SNP on Chromosome 11 (Genotype Tissue Expression, rs10768995))
PRKD2, CXXC1 (chr4_87986105_C_T_b38; SNP on Chromosome 4 (Genotype Tissue Expression, rs6818927))
TLE6 (chr19_2988541_T_C_b38; SNP on Chromosome 19 (Genotype Tissue Expression, rs11671928))
PSMG4 (chr6_3253701_G_C_b38; SNP on Chromosome 6 (Genotype Tissue Expression, rs10900937))
ICA1 (chr7_8243184_G_C_b38; SNP on Chromosome 7 (Genotype Tissue Expression, rs10280651))
SSC4D (chr7_76387662_A_C_b38; SNP on Chromosome 7 (Genotype Tissue Expression, rs4415243))
CCNO (chr5_55222859_T_C_b38; SNP on Chromosome 5 (Genotype Tissue Expression, rs334877))
CFAP95 (chr9_69803217_C_G_b38; SNP on Chromosome 9 (Genotype Tissue Expression, rs72723208))
CLDN4 (chr7_73824000_C_T_b38; SNP on Chromosome 7 (Genotype Tissue Expression, rs7798477))
MICB (chr6_31494544_G_T_b38; SNP on Chromosome 6 (Genotype Tissue Expression, rs2516412))
SMDT1 (chr22_42119633_G_C_b38; SNP on Chromosome 22 (Genotype Tissue Expression, rs8143153))
PHLPP2 (chr16_71645029_T_C_b38; SNP on Chromosome 16 (Genotype Tissue Expression, rs8203))
MAP3K2 (chr2_127283339_T_C_b38; SNP on Chromosome 2 (Genotype Tissue Expression, rs4150441))
SELENON (chr1_25804501_G_C_b38; SNP on Chromosome 1 (Genotype Tissue Expression, rs12097554))
ALDH8A1, HBS1L (chr6_134965367_T_C_b38; SNP on Chromosome 6 (Genotype Tissue Expression, rs13199205))
CBFA2T3 (chr16_88910069_T_C_b38; SNP on Chromosome 16 (Genotype Tissue Expression, rs1673931))
CREG2 (chr2_101386663_C_T_b38; SNP on Chromosome 2 (Genotype Tissue Expression, rs6743199))
EXOC3 (chr5_446615_G_T_b38; SNP on Chromosome 5 (Genotype Tissue Expression, rs10060385))
MANEA (chr6_95579098_C_T_b38; SNP on Chromosome 6 (Genotype Tissue Expression, rs4464805))
ITM2A (chrX_79368650_T_C_b38; SNP on Chromosome X (Genotype Tissue Expression, rs189043926))
FAM47E-STBD1 (chr4_76278788_C_T_b38; SNP on Chromosome 4 (Genotype Tissue Expression, rs4859441))
AREG (chrX_68066129_T_C_b38; SNP on Chromosome X (Genotype Tissue Expression, rs5918808))
